virus maturation (GO:0019075)
Mus musculus, miEAA, GO Annotations indirect mature

microRNAs (4):
- mmu-miR-544-5p
- mmu-miR-149-5p
- mmu-miR-223-3p
- mmu-miR-3971
